Disease: amyotrophic lateral sclerosis-parkinsonism/dementia complex 1
Species: Xenopus tropicalis
Database: Alliance of Genome Resources disease annotations
Description: A neurodegenerative disease characterized by chronic, progressive amyotrophic lateral sclerosis and parkinsonism-dementia. Susceptibility to this disease is influenced by heterozygous mutation in TRPM7 on 15q21.2.
Identifier: DOID:0111246
Synonyms: ALS-PDC; amyotrophic lateral sclerosis, Guam form; AMYOTROPHIC LATERAL SCLEROSIS-PARKINSONISM-DEMENTIA COMPLEX; amyotrophic lateral sclerosis, parkinsonism, dementia complex of Guam; Amyotrophic lateral sclerosis-parkinsonism-dementia of Guam syndrome; Guam disease
Parent terms: is a dementia; is a Parkinson's disease; is a amyotrophic lateral sclerosis
Evidence codes: IEA electronic annotation

Associated genes (1):
- trpm7 (transient receptor potential cation channel subfamily M member 7): implicated via orthology, IEA based on TRPM7 (Hsa)
